GO term: cortical actin cytoskeleton
Species: Drosophila melanogaster
Database: Gene Ontology annotations
Description: The portion of the actin cytoskeleton, comprising filamentous actin and associated proteins, that lies just beneath the plasma membrane.
Identifier: GO:0030864
Parent terms: is a cortical cytoskeleton; part of actin cytoskeleton
Child terms with annotated genes: actomyosin contractile ring (8); spectrin (1); actin cap (3)
Aspect: cellular component
Evidence codes: IBA biological aspect of ancestor; IDA direct assay; IEA electronic annotation; IMP mutant phenotype

Genes annotated directly (4):
- Abp1 (Actin binding protein 1): colocalizes with, IDA PMID:22467854
- beta-Spec (beta Spectrin): is active in, IBA | located in, IEA
- Shrm (Shroom): is active in, IBA | located in, IDA PMID:16684770
- Tm1 (Tropomyosin 1): colocalizes with, IMP PMID:27396338

Genes annotated directly: is active in, IBA (12):
Actn, alpha-Spec, CG6891, Cortactin, cpb, Dys, flr, GMF, Hip1, kst, l(2)gl, Spn

Further genes annotated to more specific terms (9):
RhoGEF4, sti, zip, RhoGEF2, Khc, scra, Graf, sqh, CG30183
